Organism: Xenopus laevis
Source: Gene Ontology annotations
Aspect: cellular component
Evidence codes: IEA electronic annotation

Genes annotated directly: located in, IEA (81):
atp2c1.L, atp2c1.S, b4galnt3.L, b4galnt3.S, b4galnt4.L, b4galnt4.S, b4galt1.L, b4galt1.S, b4galt1l.L, b4galt2.L, b4galt2.S, b4galt3.L, b4galt3.S, b4galt3l1.L, b4galt3l1.S, b4galt3l2.L, b4galt3l2.S, b4galt4.L, b4galt4.S, b4galt5.L, b4galt5.S, b4galt6.L, b4galt6.S, b4galt7.L, b4galt7.S,
chpf.L, chpf.S, chpf2.S, chsy1.L, chsy1.S, csgalnact1.L, csgalnact1.S, csgalnact2.L, fut1.L, fut1.S, fut2.L, fut2.S, fut3.L, fut4.S, fut5.S, fut6.2.L, fut6.S, fut7.L, fut8.L, fut8.S, fut9.L, fut9.S, galnt1.S, galnt2.S, golph3.L,
golph3.S, golph3l.L, golph3l.S, hace1.L, mob4.L, mob4.S, nsg1.L, nsg1.S, psenen.L, psenen.S, sar1a.L, sar1a.S, sar1b.L, scfd1.L, slc30a5.L, slc30a5.S, sort1.S, st3gal1.L, st3gal1.S, st3gal2.L, st3gal2.S, st3gal3.S, st3gal4.L, st3gal8.L, st3gal8.S,
st6gal1.L, st6gal1.S, st6gal2.L, st6gal2.S, uxs1.L, uxs1.S

Further genes annotated to more specific terms (2):
- slc30a7.L (solute carrier family 30 (zinc transporter), member 7 L homeolog)
- slc30a7.S (solute carrier family 30 (zinc transporter), member 7 S homeolog)

GO term: Golgi cisterna membrane
The lipid bilayer surrounding any of the thin, flattened compartments that form the central portion of the Golgi complex.
Identifier: GO:0032580
Synonyms: Golgi apparatus cisterna membrane; Golgi stack membrane
Parent terms: is a organelle membrane; part of Golgi cisterna
Child terms with annotated genes: Golgi cis cisterna membrane (2)
